Organism: Homo sapiens
Source: Harmonizome dataset GO Biological Process Annotations 2023
Set type: biological process
Association: gene-biological process associations from curated gene annotations
Measurement: association by literature curation

Genes (83):
- ACAA2 (acetyl-CoA acyltransferase 2)
- ACVR1 (activin A receptor type 1)
- AKR1B1 (aldo-keto reductase family 1 member B)
- AKT1 (AKT serine/threonine kinase 1)
- ASAH2 (N-acylsphingosine amidohydrolase 2)
- AVP (arginine vasopressin)
- BAK1 (BCL2 antagonist/killer 1)
- BCL2 (BCL2 apoptosis regulator)
- BCL2L1 (BCL2 like 1)
- BCL2L2 (BCL2 like 2)
- BDNF (brain derived neurotrophic factor)
- BIRC6 (baculoviral IAP repeat containing 6)
- BMP4 (bone morphogenetic protein 4)
- CAAP1 (caspase activity and apoptosis inhibitor 1)
- CFLAR (CASP8 and FADD like apoptosis regulator)
- CLU (clusterin)
- CSNK2A1 (casein kinase 2 alpha 1)
- CSNK2A2 (casein kinase 2 alpha 2)
- CX3CL1 (C-X3-C motif chemokine ligand 1)
- CX3CR1 (C-X3-C motif chemokine receptor 1)
- DDX3X (DEAD-box helicase 3 X-linked)
- FAIM2 (Fas apoptotic inhibitory molecule 2)
- FXN (frataxin)
- FZD9 (frizzled class receptor 9)
- GATA4 (GATA binding protein 4)
- GHITM (growth hormone inducible transmembrane protein)
- GPX1 (glutathione peroxidase 1)
- GRINA (glutamate ionotropic receptor NMDA type subunit associated protein 1)
- GSTP1 (glutathione S-transferase pi 1)
- HERPUD1 (homocysteine inducible ER protein with ubiquitin like domain 1)
- HGF (hepatocyte growth factor)
- HSPA1A (heat shock protein family A (Hsp70) member 1A)
- HTT (huntingtin)
- IGF1 (insulin like growth factor 1)
- IL4 (interleukin 4)
- ITGA6 (integrin subunit alpha 6)
- ITGAV (integrin subunit alpha V)
- LGALS3 (galectin 3)
- MAPK8IP2 (mitogen-activated protein kinase 8 interacting protein 2)
- MAZ (MYC associated zinc finger protein)
- MEN1 (menin 1)
- MMP9 (matrix metallopeptidase 9)
- MPV17L (MPV17 mitochondrial inner membrane protein like)
- NDUFA13 (NADH:ubiquinone oxidoreductase subunit A13)
- NDUFS3 (NADH:ubiquinone oxidoreductase core subunit S3)
- NOC2L (NOC2 like nucleolar associated transcriptional repressor)
- NOL3 (nucleolar protein 3)
- NR4A2 (nuclear receptor subfamily 4 group A member 2)
- OPA1 (OPA1 mitochondrial dynamin like GTPase)
- PARK7 (Parkinsonism associated deglycase)
- PELI3 (pellino E3 ubiquitin protein ligase family member 3)
- PHIP (PHIP subunit of CUL4-Ring ligase complex)
- PIH1D1 (PIH1 domain containing 1)
- PINK1 (PTEN induced kinase 1)
- PLAUR (plasminogen activator, urokinase receptor)
- PPIF (peptidylprolyl isomerase F)
- PRELID1 (PRELI domain containing 1)
- PRKN (parkin RBR E3 ubiquitin protein ligase)
- PSMD10 (proteasome 26S subunit, non-ATPase 10)
- PSME3 (proteasome activator subunit 3)
- QARS1 (glutaminyl-tRNA synthetase 1)
- RB1 (RB transcriptional corepressor 1)
- RELA (RELA proto-oncogene, NF-kB subunit)
- RIPK1 (receptor interacting serine/threonine kinase 1)
- RTKN2 (rhotekin 2)
- SH3RF1 (SH3 domain containing ring finger 1)
- SIAH2 (siah E3 ubiquitin protein ligase 2)
- SLC25A31 (solute carrier family 25 member 31)
- SLC25A4 (solute carrier family 25 member 4)
- SLC25A5 (solute carrier family 25 member 5)
- SLC25A6 (solute carrier family 25 member 6)
- SLC35F6 (solute carrier family 35 member F6)
- SRC (SRC proto-oncogene, non-receptor tyrosine kinase)
- TCF7L2 (transcription factor 7 like 2)
- TGFBR1 (transforming growth factor beta receptor 1)
- THBS1 (thrombospondin 1)
- TMBIM1 (transmembrane BAX inhibitor motif containing 1)
- TMBIM6 (transmembrane BAX inhibitor motif containing 6)
- TMEM14A (transmembrane protein 14A)
- TNF (tumor necrosis factor)
- TRIAP1 (TP53 regulated inhibitor of apoptosis 1)
- URI1 (URI1 prefoldin like chaperone)
- ZMYND11 (zinc finger MYND-type containing 11)

Gene list: negative regulation of apoptotic signaling pathway
Any process that stops, prevents or reduces the frequency, rate or extent of apoptotic signaling pathway. (Gene Ontology, GO_2001234)
Link: http://amigo.geneontology.org/amigo/term/GO_2001234
